Organism: Mus musculus
Source: miEAA, miRWalk GO mature

microRNAs (8):
- mmu-miR-9-5p
- mmu-miR-124-3p
- mmu-miR-301b-3p
- mmu-miR-181a-5p
- mmu-let-7b-5p
- mmu-miR-7b-5p
- mmu-miR-149-5p
- mmu-miR-340-5p

microRNA set: GO0010719 negative regulation of epithelial to mesenchymal transition
